Transcription factor: BHLHE41 (basic helix-loop-helix family member e41)
Species: Homo sapiens
Database: ChEA3 tissue library, heart
Content: genes co-expressed with the factor in samples of this tissue

Co-expressed genes (300):
TPM2, C5orf46, GAS6, FBLN5, PLXNB3, TAGLN, LTBP2, WSB2, PLBD2, AVEN, EOGT, EPDR1, MAN2B2, GBA1, LRP12, TSLIG3A, NDST1, REXO2, BGN, PCDH10, ALDH1B1, CALD1, PLPPR2, TOR1B, DNASE2,
PIGZ, LAMP2, GLIPR1, ADAM12, NPR2, DDAH1, MEGF6, GALNT10, ORMDL3, TGOLN2, PEA15, IBSP, APCDD1L, CDK15, RUSC2, RP11-686D22.3, CCL26, CCDC190, PDCD1LG2, LRP10, CNST, ERLEC1, GTF2H1, RETSAT, TCTA,
RAB11FIP5, CYB561D1, ACVR1, C11orf24, RXFP1, PRNP, ERGIC1, EDIL3, TEX261, MFAP5, BTBD19, FUCA1, CREB3L1, GBP1, COPZ2, CALHM5, MLC1, FILIP1L, ITGBL1, WNK4, STS, SCARB2, TIMP2, FAM3C2P, DUSP14,
RP11-989E6.13, FNDC7, NFIX, MFSD1, AC093162.5, SYNC, RECK, MBP, MFSD2A, SMPD1, MYH13, HEXB, LIMA1, HEBP1, DEGS1, CALU, NCSTN, TIMM8AP1, SRPRA, FAP, TBC1D20, OXTR, KRT87P, MYL12B, NIPA1,
ATL1, ANXA5, BACE2, ITGB5, RP1-95L4.4, CTAGE1, DPP4, VAMP1, CSRP1, RAB29, RP11-927P21.5, NDEL1, PLK3, DIPK1A, ARSB, ACTN1, MUC1, GOLGA5, BCL2L2-PABPN1, COMMD3-BMI1, CAP1, RP11-686D22.7, TMBIM1, COL4A4, ATP2C1,
CTSZ, CCIN, MMP2, CPPED1, U82695.9, RP11-33O4.2, FTH1, BST1, ROS1, CTIF, TNFAIP6, PDIA5, ZC3H12A, CARM1LP, RUNX1, NAGPA, CTAGE15, TIGAR, KDELR3, HHIPL1, SLC46A3, VAMP3, CD200, OSGIN2, ITGA11,
MAP1A, ALDH1L2, PODNL1, ITGB1, FEZ1, ME1, ADCY7, SPARC, DSTNP1, TM7SF3, DRAM1, P4HA3, TAF7L, TNFRSF11B, NFASC, THBS1, SFXN3, GLS, DOK5, RP11-115L11.1, ARF4, DYNLT3, RP1-199J3.5, ABHD15, PON2,
ACTA2, ACTBL2, HFE, TSHZ3, SFRP4, RP11-438L7.3, RP11-111K18.1, ZSCAN4, UCHL1, LOXL1, PXDC1, MXRA7, DAB2, KCTD4, PIGV, DEPDC7, CFH, DSTN, LACC1, CH507-236L23.2, CH507-338C24.2, SIDT2, CCDC170, PRUNE2, ARSA,
CCDC80, CARD9, BTN3A3, B4GALT1, TMEM214, SEMA4F, ATP6V0E1, CTSA, COL4A3, CYB561, VAMP7, PIK3IP1, STIMATE, SGK1, FCHSD1, TAF13, HTR2A, LAMP1, SLC35B2, CROT, DNAAF8, SLC35C1, COL4A1, CGREF1, BCAR3,
RP1-130H16.18, NT5C2, NNMT, MAPK3, ELOVL1, PLXNA3, TMEM268, SPRED3, GLTP, LOX, NIPAL3, ZDHHC5, GOLGA2, CPA4, PAPSS2, ATP10D, EMC7, KRT7, AMIGO2, CDKN2B, CTD-2514C3.1, LTBR, COL8A1, GBP3, MGAT4B,
NIPAL2, PIP4K2C, ADAM9, EMB, CMAHP, ZMPSTE24, SLC35B3, MYO1D, PDLIM2, SLC25A43, DNAI3, DCTN1, RWDD2B, CDH10, DAP, NOMO1, ITGA5, CD151, SLC38A7, ZFYVE1, ULBP2, ASPHD1, MICU1, SPOCK1, PRR16,
PCYOX1, RP11-295K3.1, PKD2, IER3, MLXIP, FBXW11P1, TSACC, USP53, FBLIM1, SERPINE2, HSBP1L1, MTX1LP, TEX2, CCDC110, VOPP1, PSG1, MYDGF, MET, TPST1, IQSEC2, SLAMF7, LY96, SH3PXD2A, SLC46A1, LIPA
